HMG box domain binding
Mus musculus, Gene Ontology annotations

Binding to an HMG box domain, a protein domain that consists of three helices in an irregular array. HMG-box domains are found in one or more copies in HMG-box proteins, which form a large, diverse family involved in the regulation of DNA-dependent processes such as transcription, replication, and strand repair, all of which require the bending and unwinding of chromatin.

Identifier: GO:0071837
Parent terms: is a protein domain specific binding
Aspect: molecular function
Evidence codes: IEA electronic annotation; IPI physical interaction; ISO sequence orthology

Genes annotated directly (18):
- Pou3f3 (POU domain, class 3, transcription factor 3): enables, IPI with UniProtKB:O55170 PMID:16582099; IPI with UniProtKB:Q05066 PMID:16582099
- Prrx1 (paired related homeobox 1): enables, IPI with Sox8 PMID:16582099; IEA
- Meox1 (mesenchyme homeobox 1): enables, IPI with UniProtKB:O55170 PMID:16582099
- Dlx5 (distal-less homeobox 5): enables, IPI with UniProtKB:O55170 PMID:16582099; IPI with UniProtKB:Q05066 PMID:16582099
- Mef2c (myocyte enhancer factor 2C): enables, IPI with Sox18 PMID:11554755; IPI with Sox10 PMID:21610032
- Cebpa (CCAAT/enhancer binding protein alpha): enables, ISO; IEA
- Hhex (hematopoietically expressed homeobox): enables, IPI with UniProtKB:O55170 PMID:16582099; IPI with UniProtKB:Q05066 PMID:16582099
- Hoxc4 (homeobox C4): enables, IPI with Sox8 PMID:16582099
- Jun (Jun proto-oncogene, AP-1 transcription factor subunit): enables, ISO; IEA
- Pou5f1 (POU domain, class 5, transcription factor 1): enables, ISO; IEA
- Hoxa3 (homeobox A3): enables, IPI with UniProtKB:O55170 PMID:16582099
- Alx4 (aristaless-like homeobox 4): enables, IPI with UniProtKB:O55170 PMID:16582099
- Prrx2 (paired related homeobox 2): enables, IPI with Sox8 PMID:16582099; IEA
- Hivep1 (human immunodeficiency virus type I enhancer binding protein 1): enables, IPI with UniProtKB:O55170 PMID:16582099
- Olig2 (oligodendrocyte transcription factor 2): enables, IPI with UniProtKB:O55170 PMID:16582099; IPI with Sox8 PMID:16582099; IPI with UniProtKB:Q05066 PMID:16582099
- Utf1 (undifferentiated embryonic cell transcription factor 1): enables, IPI with UniProtKB:O55170 PMID:16582099; IPI with UniProtKB:Q05066 PMID:16582099
- Gata3 (GATA binding protein 3): enables, IEA; ISO
- Pax6 (paired box 6): enables, IPI with UniProtKB:O55170 PMID:16582099

Genes annotated directly: enables, ISO (4):
- Egr2 (early growth response 2)
- Pax3 (paired box 3)
- Pou3f2 (POU domain, class 3, transcription factor 2)
- Tcf12 (transcription factor 12)
